Organism: Rattus norvegicus
Source: Rat Genome Database disease ontology annotations
Evidence codes: ISO sequence orthology

Genes annotated directly (1):
- Rps6ka3 (ribosomal protein S6 kinase A3): ISO from CTD; ISO from OMIM; ISO from ClinVar PMID:11180593

Disease: non-syndromic X-linked intellectual disability 19
A non-syndromic X-linked intellectual disability characterized by mild to moderate intellectual disability that has material basis in hemizygous or heterozygous mutation in the RPS6KA3 gene on chromosome Xp22.12.
Identifier: DOID:0112019
Synonyms: INTELLECTUAL DISABILITY, X-LINKED 19; MRX19; XLID19; X-linked intellectual developmental disorder 19; X-linked mental retardation 19
Parent terms: is a non-syndromic X-linked intellectual disability; is a X-linked dominant disease
